# Hypogonadotropic Hypogonadism With Or Without Anosmia

Organism: Homo sapiens
Source: Enrichr library GeDiPNet 2023
Set type: genes associated with a disease
Resource: http://gedipnet.bicnirrh.res.in/

Genes (20):
MACROD2, FLRT3, CHD7, WDR11, FGF17, TAC3, FEZF1, DUSP6, FGF8, GNRH1, TACR3, KISS1, SEC23B, SPRY4, PROK2, KISS1R, SEMA3A, NSMF, IL17RD, HS6ST1
